Organism: Mus musculus
Source: miEAA, miRWalk Pathways mature

microRNAs (38):
mmu-let-7b-5p mmu-miR-122-5p mmu-miR-124-3p mmu-miR-128-3p mmu-miR-136-5p mmu-miR-140-5p mmu-miR-142a-3p mmu-miR-145a-5p mmu-miR-146a-5p mmu-miR-148a-3p mmu-miR-148b-3p mmu-miR-149-5p mmu-miR-152-3p mmu-miR-15a-5p mmu-miR-17-5p mmu-miR-181a-5p mmu-miR-190a-5p mmu-miR-19b-3p mmu-miR-1a-3p mmu-miR-219a-5p mmu-miR-223-3p mmu-miR-24-3p mmu-miR-26a-5p mmu-miR-27b-3p mmu-miR-297a-5p
mmu-miR-301b-3p mmu-miR-30a-5p mmu-miR-30e-5p mmu-miR-324-3p mmu-miR-340-5p mmu-miR-34b-5p mmu-miR-362-5p mmu-miR-425-5p mmu-miR-503-5p mmu-miR-541-5p mmu-miR-758-3p mmu-miR-7b-5p mmu-miR-9-5p

microRNA set: mmu04020 Calcium signaling pathway
